Organism: Sus scrofa
Source: Gene Ontology annotations
Aspect: cellular component
Evidence codes: IEA electronic annotation

Genes annotated directly (1):
- PKD1: part of, IEA

GO term: polycystin complex
A stable heterodimeric complex composed of polycystin-1 and polycystin-2.
Identifier: GO:0002133
Parent terms: is a protein-containing complex
